# GGGAGCU

Organism: Homo sapiens
Source: miEAA, miRBase Seed family mature

microRNAs (4):
hsa-miR-4300, hsa-miR-5591-5p, hsa-miR-6726-5p, hsa-miR-920
